Organism: Homo sapiens
Source: GenCC gene-disease validity submissions

Genes (1):
- ITGB6 (integrin subunit beta 6): strong (autosomal recessive, Labcorp Genetics (formerly Invitae)) PMID:23264742 PMID:24305999; strong (autosomal recessive, PanelApp Australia) PMID:24305999 PMID:24319098

Disease: amelogenesis imperfecta type 1H
Identifier: MONDO:0014540
